# cellular response to laminar fluid shear stress (GO:0071499)

Organism: Homo sapiens
Source: miEAA, GO Annotations indirect mature

microRNAs (197):
hsa-miR-101-3p, hsa-miR-103a-3p, hsa-miR-106b-3p, hsa-miR-107, hsa-miR-10b-5p, hsa-miR-1207-5p, hsa-miR-1227-3p, hsa-miR-1228-3p, hsa-miR-1236-3p, hsa-miR-124-3p, hsa-miR-1266-5p, hsa-miR-128-3p, hsa-miR-1285-5p, hsa-miR-1305, hsa-miR-130a-3p, hsa-miR-132-5p, hsa-miR-135a-5p, hsa-miR-135b-5p, hsa-miR-137-3p, hsa-miR-142-5p, hsa-miR-143-3p, hsa-miR-144-3p, hsa-miR-145-5p, hsa-miR-149-3p, hsa-miR-152-3p,
hsa-miR-153-3p, hsa-miR-15a-5p, hsa-miR-1827, hsa-miR-185-5p, hsa-miR-1908-3p, hsa-miR-1910-3p, hsa-miR-200b-3p, hsa-miR-200c-3p, hsa-miR-2054, hsa-miR-206, hsa-miR-214-3p, hsa-miR-218-5p, hsa-miR-24-3p, hsa-miR-25-3p, hsa-miR-2681-5p, hsa-miR-26b-5p, hsa-miR-27a-3p, hsa-miR-27b-3p, hsa-miR-28-5p, hsa-miR-296-3p, hsa-miR-298, hsa-miR-29a-3p, hsa-miR-29c-3p, hsa-miR-30b-5p, hsa-miR-3120-5p,
hsa-miR-3155a, hsa-miR-3155b, hsa-miR-3156-3p, hsa-miR-3160-3p, hsa-miR-32-5p, hsa-miR-324-5p, hsa-miR-329-3p, hsa-miR-330-3p, hsa-miR-331-3p, hsa-miR-335-5p, hsa-miR-342-3p, hsa-miR-34a-5p, hsa-miR-3612, hsa-miR-362-3p, hsa-miR-3620-3p, hsa-miR-365a-3p, hsa-miR-365b-3p, hsa-miR-3664-3p, hsa-miR-3665, hsa-miR-367-3p, hsa-miR-3672, hsa-miR-3679-3p, hsa-miR-3680-5p, hsa-miR-369-3p, hsa-miR-371a-5p,
hsa-miR-371b-5p, hsa-miR-372-5p, hsa-miR-373-5p, hsa-miR-374a-5p, hsa-miR-374b-5p, hsa-miR-375-3p, hsa-miR-377-3p, hsa-miR-3926, hsa-miR-3937, hsa-miR-3941, hsa-miR-412-3p, hsa-miR-4252, hsa-miR-4258, hsa-miR-429, hsa-miR-4301, hsa-miR-4306, hsa-miR-4487, hsa-miR-4518, hsa-miR-4524a-3p, hsa-miR-454-5p, hsa-miR-455-3p, hsa-miR-4644, hsa-miR-4649-3p, hsa-miR-4668-3p, hsa-miR-4688,
hsa-miR-4691-5p, hsa-miR-4693-3p, hsa-miR-4695-5p, hsa-miR-4722-5p, hsa-miR-4728-5p, hsa-miR-4763-3p, hsa-miR-4768-3p, hsa-miR-4768-5p, hsa-miR-4786-5p, hsa-miR-4797-5p, hsa-miR-4803, hsa-miR-484, hsa-miR-486-3p, hsa-miR-495-5p, hsa-miR-5007-5p, hsa-miR-5186, hsa-miR-5189-3p, hsa-miR-5193, hsa-miR-532-3p, hsa-miR-548aa, hsa-miR-548ap-3p, hsa-miR-548as-3p, hsa-miR-548at-3p, hsa-miR-548ay-3p, hsa-miR-548c-3p,
hsa-miR-548s, hsa-miR-548t-3p, hsa-miR-550b-2-5p, hsa-miR-558, hsa-miR-5591-3p, hsa-miR-5680, hsa-miR-5692a, hsa-miR-5692b, hsa-miR-5692c, hsa-miR-582-5p, hsa-miR-593-3p, hsa-miR-603, hsa-miR-606, hsa-miR-616-5p, hsa-miR-624-3p, hsa-miR-6499-3p, hsa-miR-650, hsa-miR-6504-3p, hsa-miR-6508-5p, hsa-miR-6511a-5p, hsa-miR-6515-3p, hsa-miR-6516-5p, hsa-miR-660-3p, hsa-miR-663a, hsa-miR-665,
hsa-miR-6715a-3p, hsa-miR-6715b-3p, hsa-miR-6721-5p, hsa-miR-6743-5p, hsa-miR-6749-3p, hsa-miR-6754-3p, hsa-miR-6771-3p, hsa-miR-6783-5p, hsa-miR-6785-5p, hsa-miR-6792-3p, hsa-miR-6802-3p, hsa-miR-6808-5p, hsa-miR-6809-3p, hsa-miR-6812-3p, hsa-miR-6817-3p, hsa-miR-6818-3p, hsa-miR-6824-5p, hsa-miR-6825-5p, hsa-miR-6832-3p, hsa-miR-6833-3p, hsa-miR-6840-3p, hsa-miR-6840-5p, hsa-miR-6849-3p, hsa-miR-6864-3p, hsa-miR-6865-3p,
hsa-miR-6869-3p, hsa-miR-6873-3p, hsa-miR-6883-5p, hsa-miR-6888-3p, hsa-miR-6893-5p, hsa-miR-6894-5p, hsa-miR-6895-3p, hsa-miR-7-5p, hsa-miR-7110-3p, hsa-miR-7112-5p, hsa-miR-744-5p, hsa-miR-769-5p, hsa-miR-8055, hsa-miR-8067, hsa-miR-8084, hsa-miR-8485, hsa-miR-877-5p, hsa-miR-92a-1-5p, hsa-miR-92a-3p, hsa-miR-940, hsa-miR-942-3p, hsa-miR-942-5p
